Organism: Danio rerio
Source: Alliance of Genome Resources disease annotations
Evidence codes: IEA electronic annotation

Associated genes (1):
- col7a1 (collagen, type VII, alpha 1): implicated via orthology, IEA based on COL7A1 (Hsa)

Disease: nonsyndromic congenital nail disorder 8
A nonsyndromic congenital nail disorder that is characterized by dystrophy of the toenails only.
Identifier: DOID:0080086
Synonyms: isolated toenail dystrophy; NDNC8
Parent terms: is a autosomal dominant disease; is a nonsyndromic congenital nail disorder
